# Naive T(Th0) cell, Bone marrow

Organism: Homo sapiens
Source: CellMarker 2.0
Tissue: Bone marrow
Condition: normal

Marker genes (4):
- CD3E (CD3 epsilon subunit of T-cell receptor complex): experiment (PMID 35260165)
- IL32 (interleukin 32): experiment (PMID 35260165)
- IL7R (interleukin 7 receptor): experiment (PMID 35260165)
- JUNB (JunB proto-oncogene, AP-1 transcription factor subunit): experiment (PMID 35260165)

Cell Ontology: CL:0000898
Papers: Hematopoietic differentiation is characterized by a transient peak of entropy at a single-cell level. BMC biology 2022 (PMID 35260165)
